# Adams Oliver syndrome

Organism: Homo sapiens
Source: DisGeNET, all sources
Class: Disease or Syndrome

Score 0.3 or more (6):
DLL4, DOCK6, EOGT, NOTCH1, ARHGAP31, RBPJ

Score below 0.1, mostly text-mined (3):
- ARHGAP31 (Rho GTPase activating protein 31)
- ACTB (actin beta)
- EGF (epidermal growth factor)

UMLS: C0265268
